Organism: Homo sapiens
Source: ChEA3 tissue library, brain
Content: genes co-expressed with the factor in samples of this tissue

Co-expressed genes (300):
TCP11L1, UTP20, INTS6L, PGBD1, FOXG1, BCL11A, BCL11B, LHX2, ALOX15B, NFIB, NFIA, RP11-726G1.1, SYNE2, RP11-551L14.8, PHIP, TCF4, DMRTA2, HEY1, TTC33, NEUROD6, SLCO5A1, CIRSR, TBR1, EMX1, MTCYBP29,
ANKRD26, H3-3B, FEZF2, H2BC21, TMEM176A, MN1, RP11-108A14.2, KAT6B, SHB, PALMD, RP11-749H20.3, CDON, ADNP, EOMES, MPPED2, RANP2, RPS3AP22, WBP4, SDAD1P4, RP11-463M14.1, ALPK1, GOLGA6L9, PGAP1, CREB5, RPS23P10,
RBBP6, NHLH2, DMRT3, FOXN4, NR4A2, CPN2, SLFNL1, STK31, CCSER1, SF3B1, RP11-599J14.2, MORC2, SETBP1, RAB27A, ARRDC3, OR4A46P, ADH4, UGT2A1, RPL31P47, STX8P1, NR2E1, MID1, SMIM18, KCNJ14, CTD-2554C21.2,
ZNF558, OSBPL9P4, LUC7L3, PUM1, FZD8, ZFPM2, KLK13, ZNF540, TFAP2C, MYO3A, SLC5A1, CWF19L1, FSD1L, EFNB2, CTC-498M16.3, ZNF462, FAT4, SOX11, ATP5MGP4, AGO1, AL023875.1, GTF2IP14, STMN1, KMT2E, RPL36P19,
PNLIPRP1, KDM5A, PJA1, AC008565.1, CTD-2007H13.1, DACH1, OVOS2P, ADAMTS9, PABPC1P11, ROR2, IGSF9, REXO1L1P, ARID1A, CHD7, FER, BCL2L2-PABPN1, HNRNPA0, ZNF292, SPINK13, SAXO6, ZNF649, TOB1, KLHL15, PINLYP, GALR1,
ZNF266, RP11-201O14.1, PAN2, CFAP69, IRF2BP2, EFCAB3, EMX2, ZC3H12C, CKAP2L, ACRBP, MLLT10, ZNF79, UBE2Q2P2, NDST4, ARIH2OS, TPH2, PPP1R17, MCOLN3, MASP1, EIF4EP1, COLEC11, DUX4L46, LRP8, DDX51, PTBP2,
PRDM9, JAKMIP2, RPL31P52, KLHL14, SCART1, S1PR3, CKS2, TAS2R1, ADGRD1, WDR19, TXK, DCC, SFRP1, ZNF532, ZNF84, CDCA8, FOS, CATSPER2P1, AUTS2, GCSAML, ZNF286B, EPHA5, ZNG1E, PAXBP1, BNIP3L,
G6PC1, ZC3H11D, TEFM, TSBP1, SERTAD4, ANKRD36C, RP11-382B18.3, KLHL28, C6orf141, TNS4, ZBTB10, AMD1P4, GPR39, SLC22A25, MSL2, HNRNPH1, NUP160, SEMA3A, F2RL3, GLYATL1P2, KDM3A, LCOR, MAP1B, SH2D6, LIPG,
FKBP4P6, DEFB109D, ACVR2A, DAB1, RAB11FIP2, POGZ, RPS26P21, CCDC169, HMGB3P3, PLEKHA5, AGO3, SPEN, RANBP17, HMGA2, ZNF573, PTAR1, CYP2W1, ZNF66, ASAP2, USP3, LEF1, GLI3, TOP2B, REC8, SLC10A1,
ARID2, CCNT1, RP11-622J9.1, ADRA2A, BICD1, AKAP13, SRSF10, SRGAP1, C4BPB, PABPC1P7, METTL4, AFDN, B3GAT2, XPR1, ZNF154, DYNAP, MDM4, PLCE1, SHPRH, OTUD1, RP11-157L3.9, KDM5B, SPACA7, KAT6A, FAM90A11,
NUSAP1, ST8SIA2, NLGN1, CEP89, CEP15, ZNF471, LRRIQ1, KIAA0586, WTAP, FRRS1, FOXN3, KMT2C, GPR63, CBLB, SLA, ASPM, RP11-673C5.1, RP11-484L7.2, INHBB, SMAD9, RP1-76C18.1, VCAN, MEIS2, CEP95, KLHL7,
CLK1, KLRD1, ZSWIM6, GSE1, ARX, CFAP73, STX18, KCTD9P3, TET2, SPTLC3, KDM2B, ZNF785, PABPC1P8, RBM39, NBPF9, RP11-153M7.3, RIMKLB, PRDM16, GRM6, HSPD1P10, SRSF3, RBPJ, THUMPD1, NEURL3, AC009948.7

Transcription factor: NEUROG2 (neurogenin 2)
